GO term: MAP kinase activity
Species: Dictyostelium discoideum
Database: Gene Ontology annotations
Description: Catalysis of the reaction: protein + ATP = protein phosphate + ADP. This reaction is the phosphorylation of proteins. Mitogen-activated protein kinase; a family of protein kinases that perform a crucial step in relaying signals from the plasma membrane to the nucleus. They are activated by a wide range of proliferation- or differentiation-inducing signals; activation is strong with agonists such as polypeptide growth factors and tumor-promoting phorbol esters, but weak (in most cell backgrounds) by stress stimuli.
Identifier: GO:0004707
Synonyms: ERK1; mitogen activated kinase activity
Parent terms: is a protein serine/threonine kinase activity
Aspect: molecular function
Evidence codes: IDA direct assay; IEA electronic annotation; IMP mutant phenotype

Genes annotated directly (2):
- erkB (ERK subfamily protein kinase): enables, IMP (has input regA; part of cellular response to cAMP) PMID:15131307; IDA (has input gacG; has input gacH; has input dhkI-1; part of response to folic acid; has input erkA) PMID:30612939; IDA PMID:7844154; IEA
- erkA (ERK subfamily protein kinase): enables, IDA (part of cellular response to cAMP) PMID:12062087; IDA (has input erkB) PMID:30612939; IEA
